Organism: Drosophila melanogaster
Source: FlyBase phenotype annotations (phenotypic class, or the anatomical structure affected)

Genes whose perturbation gives this phenotype (60):
- Abl (Abl tyrosine kinase): Abl<2> (P-stage, somatic clone - tissue specific) PMID:38533736
- Atg8a (Autophagy-related 8a): Atg8a<3-1> (adult stage, decreased number) PMID:38701988; Atg8a<3-31> (adult stage, decreased number) PMID:38701988
- bif (bifocal): bif<exon2del> (adult stage) PMID:39540276
- Blimp-1 (Blimp-1): Blimp-1<17> (adult stage, somatic clone - tissue specific) PMID:35297965; Blimp-1<12> (adult stage, somatic clone - tissue specific) PMID:35297965
- chn (charlatan): chn<k04218> (somatic clone) PMID:26659849
- chp (chaoptin): chp<2> PMID:24705015
- Cnx99A (Calnexin 99A): Cnx99A<1> PMID:16423697
- crb (crumbs): crb<11A22> PMID:24705015; crb<11A22> PMID:19717208
- Culd (CUB and LDLa domain): Culd<e01982> (adult stage) PMID:26598556
- DCTN2-p50 (Dynactin 2, p50 subunit): DCTN2-p50<k16109> (somatic clone) PMID:26659849
- dup (double parked): dup<k03308> (somatic clone) PMID:26659849
- dve (defective proventriculus): dve<BG02382> (somatic clone) PMID:26659849
- Echs1 (Enoyl-CoA hydratase, short chain 1): Echs1<mu11> (adult stage, decreased number, somatic clone - tissue specific) PMID:40056416
- EMC3 (ER membrane protein complex subunit 3): EMC3<G7> (progressive, somatic clone) PMID:31263175
- EMC5 (ER membrane protein complex subunit 5): EMC5<G2> (progressive, somatic clone) PMID:31263175
- EMC6 (ER membrane protein complex subunit 6): EMC6<N10> (progressive, somatic clone) PMID:31263175
- Esyt2 (Extended synaptotagmin-like protein 2): Esyt2<KO> (decreased number) PMID:32716137
- eys (eyes shut): eys<1> PMID:24705015
- fh (frataxin): fh<1> (adult stage, somatic clone) PMID:27343351
- Hibch (3-hydroxyisobutyryl-CoA hydrolase): Hibch<mu4> (adult stage, decreased number, somatic clone - tissue specific) PMID:40056416
- ifc (infertile crescent): ifc<KO> (adult stage, progressive, somatic clone, conditional) PMID:28507162; ifc<KG00418> (somatic clone) PMID:26659849
- Lis-1 (Lissencephaly-1): Lis-1<k13209> (somatic clone) PMID:26659849
- Miga (Mitoguardin): Miga<XKYF025> (adult stage, progressive, somatic clone) PMID:26711011
- mir-210 (mir-210 stem loop): mir-210<Δ> PMID:30670478
- Moe (Moesin): Moe<PL54> (pupal stage, somatic clone) PMID:31371377; Moe<PL54> (adult stage) PMID:31371377
- ninaE (neither inactivation nor afterpotential E): ninaE<D1> PMID:21693198; ninaE<17> PMID:28119450; ninaE<G69D> (decreased number) PMID:33137101
- oc (ocelliless): oc<uvi> PMID:20667913
- pcs (parcas): pcs<GS7166> (pupal stage) PMID:31296556; pcs<Δ1> (pupal stage) PMID:31296556; pcs<NP2623> (pupal stage) PMID:31296556
- PIP82 (PIP82): PIP82<1bpΔ> PMID:39540276
- porin (porin): porin<k05123> (somatic clone) PMID:26659849
- Pph13 (PvuII-PstI homology 13): Pph13<hazy> PMID:20667913
- prom (prominin): prom<1> PMID:24705015
- Rab18 (Rab18): Rab18<CRISPR> (adult stage) PMID:33666175
- Rab19 (Rab19): Rab19<Gal4-KO> (adult stage) PMID:33666175
- Rab21 (Rab21): Rab21<CRISPR> (adult stage) PMID:33666175
- Rab23 (Rab23): Rab23<CRISPR> (adult stage) PMID:33666175
- Rab26 (Rab26): Rab26<CRISPR> (adult stage) PMID:33666175
- Rab27 (Rab27): Rab27<Gal4-KO> (adult stage) PMID:33666175
- Rab30 (Rab30): Rab30<Gal4-KO> (adult stage) PMID:33666175
- Rab32 (Rab32): Rab32<ltd-1> (adult stage) PMID:33666175
- Rab4 (Rab4): Rab4<Gal4-KO> (adult stage) PMID:33666175
- Rab40 (Rab40): Rab40<CRISPR> (adult stage) PMID:33666175
- Rab6 (Rab6): Rab6<EP2397> (somatic clone) PMID:26659849
- rdgA (retinal degeneration A): rdgA<1> (progressive) PMID:26659849
- rdgB (retinal degeneration B): rdgB<9> (decreased number) PMID:32716137; rdgB<2> (adult stage, progressive) PMID:26203165; rdgB<9> (adult stage, progressive) PMID:26203165
- roh (reduction of Rh1): roh<EY04039> (somatic clone) PMID:26659849
- Scox (Synthesis of cytochrome c oxidase): Scox<EY05333> (somatic clone) PMID:26659849
- shi (shibire): shi<1> (pupal stage) PMID:31371377
- Slik (Sterile20-like kinase): Slik<1> (pupal stage, somatic clone) PMID:31371377; Slik<1> (adult stage) PMID:31371377
- Synd (Syndapin): Synd<661T> (pupal stage, somatic clone) PMID:31371377; Synd<661T> (adult stage) PMID:31371377; Synd<661T> (adult stage, somatic clone) PMID:31371377
- Tom40 (Translocase of outer membrane 40): Tom40<CRISPR> (adult stage, somatic clone) PMID:29909722
- Tps1 (Trehalose-6-phosphate synthase 1): Tps1<k08903> (somatic clone) PMID:26659849
- trp (transient receptor potential): trp<P365> (adult stage, progressive) PMID:27054334; trp<9> (somatic clone) PMID:26659849
- ttm50 (tiny tim 50): ttm50<CRISPR> (adult stage, somatic clone) PMID:29909722
- Ubqn (Ubiquilin): Ubqn<1> (adult stage, progressive, somatic clone) PMID:30804504
- ValRS (Valyl-tRNA synthetase): ValRS<k14804> (somatic clone) PMID:26659849
- wcy (wacky): wcy<A> (adult stage, somatic clone) PMID:26812014; wcy<C> (adult stage, somatic clone) PMID:26812014; wcy<C> (adult stage, progressive, somatic clone) PMID:26812014; 1 more
- Wnk (Wnk kinase): Wnk<ex22> PMID:37819975
- Xport-A (exit protein of rhodopsin and TRP A): Xport-A<1> (conditional) PMID:22099462
- yrt (yurt): yrt<75> PMID:16950127

Further genes annotated to more specific terms (18):
cno, mbl, Su(rdgB)116, msk, norpA, sev, amos, ktub, wts, Lrpprc2, ttk, rdgB::Rnor\Pitpna, tutl, ninaG, ort, ari-1, ben, rdgC

Phenotype: rhabdomere of eye photoreceptor cell
Any rhabdomere (FBbt:00004212) that is part of some eye photoreceptor cell (FBbt:00006009).
Identifier: FBbt:00007455
Parent terms: is a rhabdomere; part of eye photoreceptor cell
Child terms with annotated genes: rhabdomere R1 (18); rhabdomere R2 (20); rhabdomere R3 (19); rhabdomere R4 (20); rhabdomere R5 (19); rhabdomere R6 (18); rhabdomere R7 (11); rhabdomere R8 (7)
